Epb41l4a
Mus musculus, miEAA, miRTarBase mature

microRNAs (4):
- mmu-miR-1956
- mmu-miR-5124a
- mmu-miR-743a-3p
- mmu-miR-743b-3p
